microRNA set: MET receptor recycling
Species: Homo sapiens
Database: miEAA, miRPathDB Reactome mature

microRNAs (21):
hsa-miR-16-5p, hsa-miR-541-5p, hsa-miR-433-3p, hsa-miR-31-3p, hsa-miR-1255b-5p, hsa-miR-34a-5p, hsa-miR-195-5p, hsa-miR-497-5p, hsa-miR-15b-5p, hsa-miR-15a-5p, hsa-miR-424-5p, hsa-miR-206, hsa-miR-200a-3p, hsa-miR-376c-3p, hsa-miR-126-3p, hsa-miR-488-3p, hsa-miR-1255a, hsa-miR-199a-3p, hsa-miR-4290, hsa-miR-125a-5p, hsa-miR-4477a
